Organism: Homo sapiens
Source: Human Phenotype Ontology gene annotations

Genes with this phenotype in their diseases (5):
- RPS28 (ribosomal protein S28): Diamond-Blackfan anemia 15 with mandibulofacial dysostosis (OMIM:606164)
- SF3B1 (splicing factor 3b subunit 1): Acquired idiopathic sideroblastic anemia (ORPHA:75564, very rare)
- TAFAZZIN (tafazzin, phospholipid-lysophospholipid transacylase): Barth syndrome (OMIM:302060)
- TET2 (tet methylcytosine dioxygenase 2): Acquired idiopathic sideroblastic anemia (ORPHA:75564, very rare)
- UNC13D (unc-13 homolog D): familial hemophagocytic lymphohistiocytosis 3 (OMIM:608898, 11/14)

Further genes annotated to more specific terms (3):
TLR8 AK2 ELANE

Phenotype: Decreased total granulocyte count
Abnormal decrease of absolute number of granulocytes in the blood, per microliter, compared to a reference range for a given sex and age-group.
Identifier: HP:0001913
Synonyms: Granulocytopenia
Parent terms: is a Abnormal granulocyte count
Child terms with annotated genes: Absence of circulating granulocytes (3)
